GO term: establishment of endothelial blood-brain barrier
Species: Homo sapiens
Database: Gene Ontology annotations
Description: Establishment of the endothelial barrier between the blood and the brain. The endothelial cells in the brain capillaries are packed tightly together preventing the passage of most molecules from the blood into the brain. Only lipid soluble molecules or those that are actively transported can pass through the blood-brain barrier.
Identifier: GO:0014045
Synonyms: establishment of endothelial BBB; establishment of endothelial blood/brain barrier
Parent terms: is a establishment of blood-brain barrier; is a establishment of endothelial barrier
Aspect: biological process
Evidence codes: IEA electronic annotation; ISS sequence or structural similarity

Genes annotated directly (2):
- CLDN3 (claudin 3): involved in, ISS; IEA
- FOXP3 (forkhead box P3): involved in, IEA
